FAM198B-AS1
Homo sapiens, Enrichr library lncHUB lncRNA Co-Expression

Set type: genes whose expression correlates most with the named gene across public RNA-seq samples
Resource: https://amp.pharm.mssm.edu/lnchub/

Genes (100):
AFF3 AFF4 AHNAK APBB2 APPL1 AR ARFGEF3 ARHGAP35 ASH1L ATOSA BLTP1 BLTP3B BMPR1B BTRC CCNG2 CDYL2 CERS6 CT62 DHX29 ELAPOR1 ELOVL5 ERCC4 ESR1 FAM114A2 FAM241A
FLNB FNIP1 FOXA1 FSIP1 GASK1B GATA3 GFRA1 GIGYF2 GOLGA4 GOLGB1 HCAR1 IL6ST INPP4B KCTD3 KDM4B KIAA0040 KIF16B LDLRAD4 LMX1B LRBA MAGED2 MED13L METTL14 MFAP3 MINDY1
MRPS30 MRTFB MYO6 NEK10 PANK3 PBX1 PGGT1B PPM1A PRLR PRRC1 RAB30 RABEP1 RAD50 RALGAPB RALGPS2 RERG RUNDC1 SEC16A SEC23IP SEL1L SETD7 SH3BGRL SIDT1 SKIC3 SLC19A2
SLC39A9 SMIM14 SPOPL SPTY2D1 ST8SIA6 STC2 TADA2B TBC1D9 TMEM268 TMF1 TOGARAM1 TRAPPC11 TRIP11 TRPS1 TTC6 UEVLD WWP1 XBP1 ZBTB41 ZFX ZKSCAN1 ZNF24 ZNF417 ZNF552 ZNF587
